Organism: Xenopus laevis
Source: Alliance of Genome Resources disease annotations
Evidence codes: IEA electronic annotation

Associated genes (2):
- kmt2b.S (lysine methyltransferase 2B S homeolog): implicated via orthology, IEA based on KMT2B (Hsa)
- kmt2b.L (lysine methyltransferase 2B L homeolog): implicated via orthology, IEA based on KMT2B (Hsa)

Disease: dystonia 28, childhood-onset
A dystonia characterized by onset of progressive dystonia in the first decade of life resulting in gait upper limbs, neck, and orofacial region difficulties, elongated face with bulbous nose, some have abnormal eye movements and potential delayed motor and/or cognitive development with mild intellectual disability that has material basis in heterozygous mutation in the KMT2B gene on chromosome 19p13.
Identifier: DOID:0060936
Synonyms: DYT28
Parent terms: is a autosomal dominant disease; is a dystonia
